Signature: Ovarian_Schwartz03_81genes
Species: Homo sapiens
Database: GeneSigDB
Description: Table 1 Candidate Wnt pathway target genes in OEA
Tissue: Ovarian
Study organism: Human
Platform: affy_HuGeneFL
Source paper: PMID 12782598, Table11

Genes (78):
- ADGRG2 (adhesion G protein-coupled receptor G2)
- AE000661.11
- ALDH1A1 (aldehyde dehydrogenase 1 family member A1)
- ALDH3A2 (aldehyde dehydrogenase 3 family member A2)
- APOD (apolipoprotein D)
- BAMBI (BMP and activin membrane bound inhibitor)
- BCL2 (BCL2 apoptosis regulator)
- BMP4 (bone morphogenetic protein 4)
- CCND1 (cyclin D1)
- CD44 (CD44 molecule (IN blood group))
- CEACAM1 (CEA cell adhesion molecule 1)
- CNN2 (calponin 2)
- CRAT (carnitine O-acetyltransferase)
- CRYBG1 (crystallin beta-gamma domain containing 1)
- CST1 (cystatin SN)
- CTNNA2 (catenin alpha 2)
- CTNND2 (catenin delta 2)
- CTSH (cathepsin H)
- CYP24A1 (cytochrome P450 family 24 subfamily A member 1)
- DBH (dopamine beta-hydroxylase)
- DCTN1 (dynactin subunit 1)
- DDX17 (DEAD-box helicase 17)
- DEFA5 (defensin alpha 5)
- DIO2 (iodothyronine deiodinase 2)
- DPEP1 (dipeptidase 1)
- ECM1 (extracellular matrix protein 1)
- EDN3 (endothelin 3)
- ENTREP1 (endosomal transmembrane epsin interactor 1)
- EPHB3 (EPH receptor B3)
- F13A1 (coagulation factor XIII A chain)
- FGF9 (fibroblast growth factor 9)
- GAD1 (glutamate decarboxylase 1)
- GPX2 (glutathione peroxidase 2)
- HSD17B2 (hydroxysteroid 17-beta dehydrogenase 2)
- HTRA1 (HtrA serine peptidase 1)
- ID3 (inhibitor of DNA binding 3)
- IDO1 (indoleamine 2,3-dioxygenase 1)
- IFITM1 (interferon induced transmembrane protein 1)
- IHH (Indian hedgehog signaling molecule)
- IL1R1 (interleukin 1 receptor type 1)
- INHBB (inhibin subunit beta B)
- IRS1 (insulin receptor substrate 1)
- ITGA1 (integrin subunit alpha 1)
- KLK2 (kallikrein related peptidase 2)
- KLK3 (kallikrein related peptidase 3)
- KRT5 (keratin 5)
- LGALS3 (galectin 3)
- LMO2 (LIM domain only 2)
- MME (membrane metalloendopeptidase)
- MMP2 (matrix metallopeptidase 2)
- MMP7 (matrix metallopeptidase 7)
- MSX2 (msh homeobox 2)
- MT1X (metallothionein 1X)
- MUC6 (mucin 6, oligomeric mucus/gel-forming (gene/pseudogene))
- PCCA (propionyl-CoA carboxylase subunit alpha)
- PCSK6 (proprotein convertase subtilisin/kexin type 6)
- PLS3 (plastin 3)
- PTCH1 (patched 1)
- QPCT (glutaminyl-peptide cyclotransferase)
- RCN1 (reticulocalbin 1)
- RP11-632F7.1
- SAA2 (serum amyloid A2)
- SCGB2A2 (secretoglobin family 2A member 2)
- SEMA3C (semaphorin 3C)
- SERPINA1 (serpin family A member 1)
- SERPINA3 (serpin family A member 3)
- SERPINA5 (serpin family A member 5)
- SFN (stratifin)
- SLC1A5 (solute carrier family 1 member 5)
- SLC26A2 (solute carrier family 26 member 2)
- SLC6A2 (solute carrier family 6 member 2)
- SPAG11B (sperm associated antigen 11B)
- TOB2 (transducer of ERBB2, 2)
- TSC22D1 (TSC22 domain family member 1)
- TSPAN8 (tetraspanin 8)
- TTC9 (tetratricopeptide repeat domain 9)
- UGCG (UDP-glucose ceramide glucosyltransferase)
- WIPF2 (WAS/WASL interacting protein family member 2)
